Gene list: GOBP_RECEPTOR_MEDIATED_ENDOCYTOSIS_OF_VIRUS_BY_HOST_CELL
Species: Homo sapiens
Database: MSigDB 2026.2.Hs, GO biological process
Description: receptor-mediated endocytosis of virus by host cell
Exact source: GO:0019065

Members (11):
PIKFYVE DPP4 CAV1 TPCN2 EPS15 ACE2 RNASEK CAV2 CLEC4M SIGLEC1 CTSL
